# YPL216W

Organism: Saccharomyces cerevisiae
Source: YeastEnrichr library PPI Hubs BioGRID 2018
Set type: interaction partners of the named gene

Genes (51):
- BUD6 (formin-mediated actin nucleation enhancer)
- CAF130 (CCR4-NOT core subunit CAF130)
- CCR4 (CCR4-NOT core exoribonuclease subunit CCR4)
- CDC3 (septin CDC3)
- CHM7 (phosphatidic acid-binding protein CHM7)
- CNM67 (Cnm67p)
- COX5A (cytochrome c oxidase subunit Va)
- COY1 (CCAAT displacement transcription factor COY1)
- DHH1 (DExD/H-box ATP-dependent RNA helicase DHH1)
- DYN1 (dynein heavy chain)
- END3 (End3p)
- FRT1 (Frt1p)
- GAG1 (Gag1p)
- HDA2 (Hda2p)
- HEK2 (Hek2p)
- HSK3 (Hsk3p)
- IMH1 (Imh1p)
- ISA1 (Fe-binding Fe/S cluster assembly protein ISA1)
- ISW1 (chromatin-remodeling ATPase ISW1)
- KAR2 (Hsp70 family ATPase KAR2)
- KIN3 (serine/threonine protein kinase KIN3)
- LUC7 (Luc7p)
- MAD1 (coiled-coil domain-containing protein MAD1)
- MSB1 (Msb1p)
- MUM2 (Mum2p)
- NAB2 (mRNA-binding protein NAB2)
- NDL1 (Ndl1p)
- NNF1 (MIND complex subunit NNF1)
- NOP53 (Nop53p)
- NOT3 (CCR4-NOT core subunit NOT3)
- NTH1 (alpha,alpha-trehalase NTH1)
- NUF2 (kinetochore-associated Ndc80 complex subunit NUF2)
- PEA2 (Pea2p)
- RAD26 (DNA-dependent ATPase RAD26)
- RIM8 (Rim8p)
- RRP12 (mRNA-binding protein RRP12)
- RTT101 (cullin RTT101)
- RVS167 (amphiphysin)
- SMY1 (Smy1p)
- SPC24 (kinetochore-associated Ndc80 complex subunit SPC24)
- SPR3 (septin SPR3)
- SRB2 (Srb2p)
- SRL2 (Srl2p)
- STP22 (ubiquitin-binding ESCRT-I subunit protein STP22)
- TYE7 (Tye7p)
- UBX4 (Ubx4p)
- VPS60 (Vps60p)
- XBP1 (Xbp1p)
- YAF9 (YEATS domain-containing protein YAF9)
- YET1 (Yet1p)
- YET3 (Yet3p)
